Disease: Experimental Allergic Asthma
Species: Mus musculus
Database: Rat Genome Database disease ontology annotations
Description: Allergic asthma that is induced in experimental animals.
Identifier: DOID:9002283
Parent terms: is a Animal Disease Models; is a allergic asthma
Evidence codes: IDA direct assay; IEP expression pattern; IMP mutant phenotype; ISO sequence orthology

Genes annotated directly (19):
- Il23a (interleukin 23, alpha subunit p19): IMP PMID:19935773; IMP PMID:26344076
- Bcl2 (B cell leukemia/lymphoma 2): treatment, ISO PMID:29713367
- Trpa1 (transient receptor potential cation channel, subfamily A, member 1): IEP PMID:28102732; IEP PMID:30716586; IEP PMID:37634475; 1 more | severity, ISO PMID:31969645 | treatment, IEP PMID:30836174; IEP PMID:35337920; IMP PMID:19458046; 3 more
- Il13 (interleukin 13): IEP PMID:28102732 | treatment, IEP PMID:35337920
- Nos2 (nitric oxide synthase 2, inducible): ISO PMID:19286931
- Tac1 (tachykinin 1): IEP PMID:28102732
- Lpcat1 (lysophosphatidylcholine acyltransferase 1): treatment, IMP PMID:26708397
- Nos1 (nitric oxide synthase 1, neuronal): IEP PMID:19286931
- Ptger2 (prostaglandin E receptor 2 (subtype EP2)): treatment, IDA PMID:18981149
- Il1rl1 (interleukin 1 receptor-like 1): IEP PMID:12372135
- Fasl (Fas ligand): treatment, ISO PMID:29713367
- Trpv2 (transient receptor potential cation channel, subfamily V, member 2): IEP PMID:30716586
- Nos3 (nitric oxide synthase 3, endothelial cell): IEP PMID:19286931
- Fas (Fas cell surface death receptor): treatment, ISO PMID:29713367
- Trpv4 (transient receptor potential cation channel, subfamily V, member 4): IEP PMID:38759746 | treatment, IMP PMID:30517707
- Ngf (nerve growth factor): IEP PMID:28102732
- Acsl3 (acyl-CoA synthetase long-chain family member 3): IEP PMID:23526225
- Cd86 (CD86 antigen): treatment, IMP PMID:25344652
- Trpv1 (transient receptor potential cation channel, subfamily V, member 1): IEP PMID:28102732; IEP PMID:30716586; IEP PMID:38759746 | treatment, IEP PMID:30836174; ISO PMID:27255083
